Organism: Homo sapiens
Source: miEAA, miRPathDB Reactome mature

microRNAs (42):
hsa-miR-100-5p hsa-miR-1238-5p hsa-miR-1276 hsa-miR-1287-5p hsa-miR-1293 hsa-miR-138-5p hsa-miR-146a-3p hsa-miR-200b-3p hsa-miR-296-3p hsa-miR-29a-3p hsa-miR-29b-3p hsa-miR-29c-5p hsa-miR-31-5p hsa-miR-34a-5p hsa-miR-363-5p hsa-miR-369-5p hsa-miR-3935 hsa-miR-3940-5p hsa-miR-4483 hsa-miR-4507 hsa-miR-4758-5p hsa-miR-4766-5p hsa-miR-5004-3p hsa-miR-5693 hsa-miR-615-3p
hsa-miR-629-5p hsa-miR-652-3p hsa-miR-6745 hsa-miR-6748-5p hsa-miR-6756-5p hsa-miR-6759-5p hsa-miR-6766-5p hsa-miR-6793-5p hsa-miR-6802-5p hsa-miR-6822-3p hsa-miR-6839-3p hsa-miR-6846-3p hsa-miR-6859-3p hsa-miR-760 hsa-miR-8057 hsa-miR-92b-5p hsa-miR-98-5p

microRNA set: DNA methylation
